15-hydroxyicosatetraenoate dehydrogenase activity
Homo sapiens, Gene Ontology annotations

Catalysis of the reaction: NAD(P)+ + (15S)-15-hydroxy-5,8,11-cis-13-trans-icosatetraenoate = NAD(P)H + H+ + 15-oxo-5,8,11-cis-13-trans-icosatetraenoate.

Identifier: GO:0047034
Parent terms: is a oxidoreductase activity, acting on the CH-OH group of donors, NAD or NADP as acceptor
Aspect: molecular function
Evidence codes: IEA electronic annotation

Genes annotated directly (1):
- HPGD (15-hydroxyprostaglandin dehydrogenase): enables, IEA
